Organism: Homo sapiens
Source: DGIdb

Targets (9):
- MAPK3 (mitogen-activated protein kinase 3): NCI
- TP53 (tumor protein p53): NCI
- PIK3CA (phosphatidylinositol-4,5-bisphosphate 3-kinase catalytic subunit alpha): NCI
- NFE2L2 (NFE2 like bZIP transcription factor 2): NCI
- PRL (prolactin): NCI
- MMP2 (matrix metallopeptidase 2): NCI
- PIK3CG (phosphatidylinositol-4,5-bisphosphate 3-kinase catalytic subunit gamma): NCI
- IL6 (interleukin 6): NCI
- PIK3CB (phosphatidylinositol-4,5-bisphosphate 3-kinase catalytic subunit beta): NCI

Compound: SELECTIVE ESTROGEN RECEPTOR MODULATOR
